Organism: Escherichia coli K-12
Source: Gene Ontology annotations
Aspect: cellular component
Evidence codes: IBA biological aspect of ancestor

Genes annotated directly (1):
- prs (ribose-phosphate diphosphokinase): part of, IBA

GO term: ribose phosphate diphosphokinase complex
A protein complex having ribose phosphate diphosphokinase activity.
Identifier: GO:0002189
Synonyms: phosphoribosylpyrophosphate synthetase complex; PRPP synthetase complex
Parent terms: is a transferase complex, transferring phosphorus-containing groups
